Relations of Homo sapiens CISD1 in MSigDB transcription factor motif sets, through Pathway Commons

CISD1 has its expression controlled by NRF1; SREBF1.